# TRAMADOL

Organism: Homo sapiens
Source: DGIdb

Targets (21):
- OPRD1 (opioid receptor delta 1): agonist; GuideToPharmacology, PharmGKB
- SLC6A2 (solute carrier family 6 member 2): TEND, TdgClinicalTrial
- RFPL4B (ret finger protein like 4B): PharmGKB
- SEPTIN3 (septin 3): PharmGKB
- HTR2C (5-hydroxytryptamine receptor 2C): TEND, TTD, TdgClinicalTrial
- SULT1A3 (sulfotransferase family 1A member 3): PharmGKB
- CYP2C19 (cytochrome P450 family 2 subfamily C member 19): PharmGKB
- RGL4 (ral guanine nucleotide dissociation stimulator like 4): PharmGKB
- OPRM1 (opioid receptor mu 1): agonist; ChEMBL, GuideToPharmacology, TEND, TdgClinicalTrial
- ICA1 (islet cell autoantigen 1): PharmGKB
- HCN1 (hyperpolarization activated cyclic nucleotide gated potassium channel 1): PharmGKB
- OPRK1 (opioid receptor kappa 1): agonist; GuideToPharmacology, TEND, TdgClinicalTrial
- CYP2C9 (cytochrome P450 family 2 subfamily C member 9): PharmGKB
- BDNF (brain derived neurotrophic factor): NCI
- CYP2D6 (cytochrome P450 family 2 subfamily D member 6 (gene/pseudogene)): FDA
- WBP2NL (WBP2 N-terminal like): PharmGKB
- CYP1B1 (cytochrome P450 family 1 subfamily B member 1): PharmGKB
- ARRB2 (arrestin beta 2): PharmGKB
- SLC6A4 (solute carrier family 6 member 4): TEND, TdgClinicalTrial
- CYP1A2 (cytochrome P450 family 1 subfamily A member 2): PharmGKB
- CYP2A7P1 (cytochrome P450 family 2 subfamily A member 7 pseudogene 1): PharmGKB
